GO term: citrate secondary active transmembrane transporter activity
Species: Drosophila melanogaster
Database: Gene Ontology annotations
Description: Enables the transfer of citrate from one side of a membrane to the other, up its concentration gradient. The transporter binds the solute and undergoes a series of conformational changes. Transport works equally well in either direction and is driven by a chemiosmotic source of energy. Secondary active transporters include symporters and antiporters.
Identifier: GO:0071913
Synonyms: citrate carrier activity
Parent terms: is a tricarboxylate secondary active transmembrane transporter activity; is a citrate transmembrane transporter activity
Aspect: molecular function
Evidence codes: IBA biological aspect of ancestor

Genes annotated directly (1):
- sea (scheggia): enables, IBA
